# mmu-miR-18a-5p

Organism: Mus musculus
Source: RegNetwork

Targets (371):
Abcf2, Abr, Ackr3, Adcy1, Add3, Aebp2, Ahcy, AI593442, Akr1d1, Alcam, Amigo1, Ankrd13a, Ankrd50, Anln, Arg2, Arhgef12, Arid4b, Arl15, Asb3, Asxl2, Atoh1, Atp13a1, Atp8a1, Atxn1, Atxn1l,
Atxn2l, Atxn7l1, Basp1, BC013529, BC030336, BC037034, Bend3, Bhlhe22, Bmp2k, Bnip2, Brwd3, Btg3, Ca7, Cacna2d1, Camk2n1, Caml, Camsap2, Ccdc88a, Ccn2, Ccna2, Cdc42, Cdk12, Cdk19, Cdk2, Cdkn2c,
Cds1, Cimip2b, Cimip3, Cirbp, Clasp2, Clip3, Clpsl2, Cnn3, Cnot12, Col13a1, Coq8a, Cpeb1, Cript, Ctdspl, Cxcl3, Cyria, Cytl1, Ddhd1, Ddit4, Dguok, Dip2c, Dmrtc1c1, Dnajb4, Dock1, Dock10,
Dock4, Dpp10, Dr1, Dusp16, Dyrk4, E2f1, Ear6, Efl1, Ehmt1, Eif4g2, Elovl1, Enc1, Enpp5, Epb41l1, Epha5, Epha7, Eri1, Esr1, Etv6, Exoc8, F3, Fam120c, Fam220a, Fanca, Fbxl2,
Fbxl5, Fbxo34, Fbxo39, Fbxw2, Fchsd2, Fez2, Fgf1, Flot1, Fndc3a, Fndc5, Fosl2, Foxb1, Foxq1, Frmd4a, Fryl, Fubp1, Fxr2, Gab1, Gabrg2, Galnt1, Gas5, Gigyf1, Glrb, Gm7334, Gml2,
Gnb5, Gnpda2, Gpc3, Gpr63, Gpr88, Gramd1a, Gsk3b, H2al1k, Hace1, Hcst, Herpud2, Hes1, Hif1a, Hipk4, Hmbox1, Hnrnpab, Hnrnpm, Hsf2, Icam2, Igf1, Igf2bp2, Ikbkg, Il19, Il1rapl2, Il24,
Ino80d, Inpp5a, Ipo9, Irf2, Itfg1, Ivns1abp, Jak1, Kbtbd4, Kcmf1, Kcna1, Kcnd3, Kcnh2, Kdm2a, Kdm5b, Kif3b, Kif5a, Kit, Klhl20, Kmt2b, Kmt5a, Kpna6, Lbp, Lcorl, Lin28a, Lmo3,
Lrrc63, Lsm14b, Ltbr, Lypla1, Macir, Mak16, Mamdc2, Man1a2, Map3k1, Map3k9, Map7d1, Mapk4, Mbnl1, Mcrip2, Mdga1, Meaf6, Med13, Mesp1, Mfn1, Micu1, Mnat1, Mpv17, Mtf1, Myadm, Mycn,
Myl12a, Mylk, Myo1c, Naa50, Nacc1, Nagk, Nap1l3, Nbea, Ncoa3, Nedd9, Neto2, Nfat5, Nkx3-2, Nos2, Notch2, Nr1h2, Nr3c1, Nrep, Nufip2, Nup35, Nup58, Obi1, Obsl1, Onecut3, Osr2,
Paip2b, Papola, Pappa, Patj, Pbsn, Pcdh8, Pde5a, Pdzd2, Peli1, Phf19, Phf2, Phf7, Pias3, Pik3cd, Pip4k2c, Pknox1, Pmis2, Pnisr, Ppp1r21, Prdm6, Prkacb, Prkd1, Prl7c1, Prpf38a, Prr32,
Psd3, Psme3ip1, Ptchd1, Pten, Ptf1a, Ptgfrn, Ptp4a3, Pus3, Qrich1, Rab11fip2, Rab5c, Rasl11b, Rassf8, Rc3h2, Rell2, Rexo2, Rfx1, Rhox8, Rlf, Rlim, Rnase2a, Rnaseh2c, Rnf13, Rnf19b, Robo2,
Rps6kc1, Rtkn2, Rtraf, Runx1, Sar1a, Sar1b, Sc5d, Scnn1a, Scp2d1, Sema7a, Septin11, Serpinb9f, Serpinb9g, Serpinc1, Shoc2, Sim2, Slc12a6, Slc19a2, Slc35b1, Slc44a1, Slc8a1, Smad2, Smap2, Snhg11, Sntg2,
Snx16, Socs5, Son, Sorbs2, Sorl1, Sp100, Spout1, Stk4, Stmn1, Suco, Syncrip, Taok1, Tbc1d23, Tbc1d8b, Tcp11, Tenm4, Tex15, Tex2, Thbs1, Timcc, Timm10, Tmem100, Tmem167, Tmem216, Tmem248,
Tnfaip3, Tnrc6b, Togaram1, Tor2a, Trak2, Trappc10, Trib2, Trim2, Triobp, Trpc4, Tsg101, Tshz3, Ttc1, Ttc39a, Ttll3, Tulp2, Ube2g1, Ube2z, Ubr5, Ubtd2, Upk1a, Usp19, Usp34, Usp5, Vamp8,
Vcpip1, Vma21, Vsig4, Wbp2, Wee1, Wfdc12, Xrcc4, Xylt2, Ypel5, Zbtb4, Zbtb44, Zbtb47, Zc3h12c, Zdhhc6, Zfand6, Zfp207, Zfp318, Zfp367, Zfp704, Zmynd8, Znfx1
